Phenotype: larval ventral VUM motor neuron of abdominal 3 neuromere
Species: Drosophila melanogaster
Database: FlyBase phenotype annotations (phenotypic class, or the anatomical structure affected)
Description: Larval ventral VUM motor neuron with its soma in the abdominal 3 neuromere. It forms type II synapses to a muscle cell of abdominal 3 ventral oblique muscle 4 and a muscle cell of abdominal 3 ventral oblique muscle 5 and a muscle cell of abdominal 3 ventral oblique muscle 1 and a muscle cell of abdominal 3 ventral oblique muscle 2 and a muscle cell of abdominal 3 ventral oblique muscle 6 and a muscle cell of abdominal 3 ventral longitudinal muscle 2 and a muscle cell of abdominal 3 ventral longitudinal muscle 1.
Identifier: FBbt:00002250
Synonyms: A3 MNSNb/d-II; A3 ventral VUM MN; abdominal 3 MNSNb/d-II; abdominal 3 ventral VUM MN; abdominal 3 ventral VUM motor neuron; abdominal 3 VUM2 neuron
Parent terms: is a larval abdominal 3 neuron; is a larval A1-7-innervating ventral VUM motor neuron

Genes whose perturbation gives this phenotype (3):
- oc (ocelliless): oc<9> PMID:1997208
- sli (slit): sli<2> PMID:1997208
- sim (single-minded): sim<2> PMID:1997208
